Organism: Canis lupus familiaris
Source: Gene Ontology annotations
Aspect: molecular function
Evidence codes: EXP inferred from experiment; IBA biological aspect of ancestor; IEA electronic annotation; ISS sequence or structural similarity

Genes annotated directly (2):
- NUDT15 (nudix hydrolase 15): enables, IBA; IEA
- NUDT1 (nudix hydrolase 1): enables, EXP PMID:29281266; EXP PMID:30304478; EXP PMID:32144205; ISS; 1 more

GO term: 8-oxo-7,8-dihydrodeoxyguanosine triphosphate pyrophosphatase activity
Catalysis of the reaction: 8-oxo-7,8-dihydrodeoxyguanosine-triphosphate (8-oxo-dGTP) + H2O = 8-oxo-7,8-dihydrodeoxyguanosine phosphate (8-oxo-dGMP) + diphosphate. 8-oxo-dGTP is the oxidised form of the free guanine nucleotide and can act as a potent mutagenic substrate for DNA synthesis causing transversion mutations. 8-oxo-dGTPase hydrolyses 8-oxo-dGTP to its monophosphate form to prevent the misincorporation of 8-oxo-dGTP into cellular DNA.
Identifier: GO:0035539
Synonyms: 8-oxo-7,8-dihydro-2'-deoxyguanosine 5'-triphosphate pyrophosphohydrolase activity; 8-oxo-7,8-dihydro-deoxyguanosine triphosphate pyrophosphatase activity; 8-oxo-7,8-dihydrodeoxyguanosine triphosphatase activity; 8-oxo-dGTP pyrophosphohydrolase activity; 8-oxo-dGTPase activity
Parent terms: is a nucleoside triphosphate diphosphatase activity
